# decreased spleen germinal center size

Organism: Mus musculus
Source: Mouse Genome Informatics, Mammalian Phenotype annotations of single-gene genotypes

reduced size of spleen secondary B follicles where rapid B-cell proliferation, somatic hypermutation, and selection for antigen binding occurs

Genes whose perturbation gives this phenotype (21):
- Icos (inducible T cell co-stimulator): Icos<tm1Mak>/Icos<tm1Mak> PMID:11343123
- Cdh17 (cadherin 17): Cdh17<tm1Ohn>/Cdh17<tm1Ohn> PMID:15688343
- Bcl3 (B cell leukemia/lymphoma 3): Bcl3<tm1Sbn>/Bcl3<tm1Sbn> PMID:9133427
- Mir155 (microRNA 155): Mir155<tm1Rsky>/Mir155<tm1Rsky> PMID:17463289
- Cxcl13 (C-X-C motif chemokine ligand 13): Cxcl13<tm1Cys>/Cxcl13<tm1Cys> PMID:10917533
- Icosl (icos ligand): Icosl<tm1Mak>/Icosl<tm1Mak> PMID:12833154
- Cr2 (complement receptor 2): Cr2<tm1Crr>/Cr2<tm1Crr> PMID:8624815
- C4b (complement C4B): C4b<tm1Crr>/C4b<tm1Crr> PMID:8752901
- Sema4d (sema domain, immunoglobulin domain (Ig), transmembrane domain (TM) and short cytoplasmic domain, (semaphorin) 4D): Sema4d<tm1Kik>/Sema4d<tm1Kik> PMID:11114376
- Abcc10 (ATP-binding cassette, sub-family C member 10): Abcc10<tm1Eah>/Abcc10<tm1Eah> PMID:21576088
- Cd40 (CD40 antigen): Cd40<tm1Geha>/Cd40<tm1Geha> PMID:9088978
- Cd37 (CD37 antigen): Cd37<tm1Hor>/Cd37<tm1Hor> PMID:10891477
- Tnf (tumor necrosis factor): Tnf<tm2Jods>/Tnf<tm2Jods> PMID:11672536
- Tnfrsf11a (tumor necrosis factor receptor superfamily, member 11a, NFKB activator): Tnfrsf11a<tm1Imx>/Tnfrsf11a<tm1Imx> PMID:10500098
- Cd84 (CD84 antigen): Cd84<tm1Pls>/Cd84<tm1Pls> PMID:20153220
- Trip10 (thyroid hormone receptor interactor 10): Trip10<tm1.1Geha>/Trip10<tm1.1Geha> PMID:20805498
- Dock8 (dedicator of cytokinesis 8): Dock8<cpm>/Dock8<cpm> PMID:19898472; Dock8<pri>/Dock8<pri> PMID:19898472
- C3 (complement component 3): C3<tm1Crr>/C3<tm1Crr> PMID:8752901
- Btk (Bruton agammaglobulinemia tyrosine kinase): Btk<tm1Wk>/Btk<tm1Wk> PMID:9088978
- Rragc (Ras-related GTP binding C): Rragc<em1Efe>/Rragc<+> PMID:34260908
- Ahr (aryl-hydrocarbon receptor): Ahr<tm1Bra>/Ahr<tm1Bra> PMID:8692887

Identifier: MP:0008484
Synonyms: decreased spleen follicle center size; decreased spleen follicle centre size; decreased spleen GC size; decreased splenic germinal center size; decreased splenic germinal centre size; reduced spleen follicle center size
Parent terms: is a abnormal spleen germinal center morphology
